Organism: Homo sapiens
Source: Alliance of Genome Resources disease annotations
Evidence codes: IAGP association of genotype and phenotype

Associated genes (1):
- NOG (noggin): implicated, IAGP PMID:26211601; IAGP

Disease: tarsal-carpal coalition syndrome
A dysostosis that is characterized by fusion of the carpals, tarsals, and phalanges, short first metacarpals causing brachydactyly; and humeroradial fusion.
Identifier: DOID:0050789
Synonyms: NOG-related symphalangism spectrum disorder; TCC
Parent terms: is a autosomal dominant disease; is a syndactyly; is a synostosis; is a ankylosis; is a auditory system disease; is a Congenital Foot Deformities; is a Congenital Hand Deformities; is a hyperopia
